Set: regulation of nuclear-transcribed mrna poly(a) tail shortening
Species: Homo sapiens
Database: Harmonizome dataset GO Biological Process Annotations
Description: Any process that modulates the frequency, rate or extent of poly(A) tail shortening of a nuclear-transcribed mRNA. Poly(A) tail shortening is the decrease in length of the poly(A) tail of an mRNA from full length to an oligo(A) length. (Gene Ontology, GO_0060211)
Link: http://amigo.geneontology.org/amigo/term/GO:0060211
Set type: biological process
Association: gene-biological process associations from curated gene annotations
Measurement: association by literature curation

Genes (11):
PABPC1, TOB1, CNOT7, POLR2G, TNRC6B, TNRC6C, BTG2, CNOT1, AGO2, ZFP36, CPEB3
